Organism: Canis lupus familiaris
Source: miRDB v6.0
Method: targets predicted by MirTarget, scored from 50 to 100; a score above 80 is most likely real

Predicted targets, score 80 to 90 (50):
AAK1 ACSL1 ADAMTS9 ADGRF3 ANKAR ARL4D CALCRL CDIN1 CHL1 CLTC CNNM1 CPEB2 DUSP7 DYNC2LI1 FOXF1 FRK GLRB GPM6A GPR146 HNRNPK LAMC1 LRPPRC MAP3K13 MMD MPEG1
MSL2 NKD1 NSF PAX9 PRPF38B PTBP2 RBPMS2 RELN RIMOC1 SATB2 SBF2 SCRN3 SDCCAG8 SEMA5A SLC25A38 SLC9A8 TCP11L1 TESK2 TMEM156 TRAK2 VEGFA VTI1B ZCCHC14 ZEB1 ZNF652

Predicted targets, score 90 to 100 (33):
PPP1R15B ABCD2 ZCCHC18 NECAP1 CLDN11 TNFAIP8 HS3ST1 MERTK ERBB4 DSC2 SRSF10 HERC3 HSF5 MAGEB4 TM9SF2 TMEM59 LRP1 OR52H9 BICC1 MIMS1 CFAP97 HSD17B11 EVA1C CDC27 SORBS1
CHN1 UTP3 LRRK2 ZNF214 PRKCE CADM1 BTBD3 ATP11C

Transcript models since retired from RefSeq, score 80 or more (127):
- XM_003432258
- XM_003639961
- XM_005615393
- XM_005615394
- XM_005615494
- XM_005615713
- XM_005617223
- XM_005618245
- XM_005618246
- XM_005620586
- XM_005622934
- XM_005624201
- XM_005625132
- XM_005627034
- XM_005627035
- XM_005627037
- XM_005627039
- XM_005627909
- XM_005629075
- XM_005629988
- XM_005629989
- XM_005637569
- XM_005638833
- XM_005638834
- XM_005638835
- XM_005639175
- XM_005639671
- XM_005639796
- XM_005639797
- XM_005641885
- XM_014106395
- XM_014106500
- XM_014106506
- XM_014106508
- XM_014106517
- XM_014106519
- XM_014106521
- XM_014106523
- XM_014106526
- XM_014106528
- XM_014106536
- XM_014106593
- XM_014106856
- XM_014107070
- XM_014107071
- XM_014108547
- XM_014108793
- XM_014108796
- XM_014108798
- XM_014108800
- XM_014108801
- XM_014108802
- XM_014108803
- XM_014108804
- XM_014108805
- XM_014108806
- XM_014109795
- XM_014109796
- XM_014110324
- XM_014110327
- XM_014110375
- XM_014110376
- XM_014110418
- XM_014110482
- XM_014110515
- XM_014111107
- XM_014111109
- XM_014112600
- XM_014112601
- XM_014112602
- XM_014112603
- XM_014112604
- XM_014112605
- XM_014112606
- XM_014112608
- XM_014112609
- XM_014112812
- XM_014112814
- XM_014113244
- XM_014113402
- XM_014113404
- XM_014113405
- XM_014113966
- XM_014114650
- XM_014114652
- XM_014114653
- XM_014114654
- XM_014115505
- XM_014115998
- XM_014116020
- XM_014116677
- XM_014116678
- XM_014116679
- XM_014116680
- XM_014116944
- XM_014117473
- XM_014117633
- XM_014118027
- XM_014118028
- XM_014118210
- XM_014118224
- XM_014118614
- XM_014120071
- XM_014120072
- XM_014120073
- XM_014120074
- XM_014120156
- XM_014120495
- XM_014121672
- XM_014121673
- XM_014121674
- XM_014121675
- XM_014121984
- XM_014121985
- XM_014122592
- XM_014122809
- XM_532701
- XM_536310
- XM_536493
- XM_539157
- XM_542558
- XM_543764
- XM_543942
- XM_548376
- XM_844277
- XM_844638
- XM_852283

microRNA: cfa-miR-205
